# ATP biosynthesis

Organism: Homo sapiens
Source: Biocyc, Enrichment Map gene sets

Genes (33):
- ATP5F1A (ATP synthase F1 subunit alpha)
- ATP5F1B (ATP synthase F1 subunit beta)
- ATP5F1C (ATP synthase F1 subunit gamma)
- ATP5F1D (ATP synthase F1 subunit delta)
- ATP5F1E (ATP synthase F1 subunit epsilon)
- ATP5MC1 (ATP synthase membrane subunit c locus 1)
- ATP5MC2 (ATP synthase membrane subunit c locus 2)
- ATP5MC3 (ATP synthase membrane subunit c locus 3)
- ATP5ME (ATP synthase membrane subunit e)
- ATP5MF (ATP synthase membrane subunit f)
- ATP5MG (ATP synthase membrane subunit g)
- ATP5PB (ATP synthase peripheral stalk-membrane subunit b)
- ATP5PD (ATP synthase peripheral stalk subunit d)
- ATP5PF (ATP synthase peripheral stalk subunit F6)
- ATP5PO (ATP synthase peripheral stalk subunit OSCP)
- ATP6V0A1 (ATPase H+ transporting V0 subunit a1)
- ATP6V0B (ATPase H+ transporting V0 subunit b)
- ATP6V0C (ATPase H+ transporting V0 subunit c)
- ATP6V0D1 (ATPase H+ transporting V0 subunit d1)
- ATP6V0E1 (ATPase H+ transporting V0 subunit e1)
- ATP6V1A (ATPase H+ transporting V1 subunit A)
- ATP6V1B2 (ATPase H+ transporting V1 subunit B2)
- ATP6V1C1 (ATPase H+ transporting V1 subunit C1)
- ATP6V1D (ATPase H+ transporting V1 subunit D)
- ATP6V1E1 (ATPase H+ transporting V1 subunit E1)
- ATP6V1F (ATPase H+ transporting V1 subunit F)
- ATP6V1G1 (ATPase H+ transporting V1 subunit G1)
- ATP6V1H (ATPase H+ transporting V1 subunit H)
- ATPAF1 (ATP synthase mitochondrial F1 complex assembly factor 1)
- ATPAF2 (ATP synthase mitochondrial F1 complex assembly factor 2)
- MT-ATP6 (mitochondrially encoded ATP synthase 6)
- MT-ATP8 (mitochondrially encoded ATP synthase 8)
- VPS9D1 (VPS9 domain containing 1)

Identifier: PWY-7980
